# CBFA2T3 (CBFA2/RUNX1 partner transcriptional co-repressor 3) (part 1 of 4)

Organism: Homo sapiens
Source: GTRD 20.06
Method: at least one ChIP-seq meta-cluster of the factor in the promoter, -1000 to +100 bp from the transcription start site

Bound genes (11869):
A2ML1 AAAS AACS AAGAB AAK1 AAMDC AAMP AANAT AARS1 AARS2 AARSD1 AASDH AATBC AATF ABCA11P ABCA13 ABCA15P ABCA17P ABCA2 ABCA3 ABCA5 ABCA7 ABCB10 ABCB8 ABCB9
ABCC1 ABCC10 ABCC5 ABCC5-AS1 ABCC8 ABCD1 ABCD3 ABCE1 ABCF1 ABCF2 ABCF3 ABCG1 ABCG2 ABHD10 ABHD11 ABHD12 ABHD14A ABHD14A-ACY1 ABHD14B ABHD16A ABHD16B ABHD17B ABHD18 ABHD2 ABHD4
ABHD5 ABHD8 ABI1 ABI2 ABI3 ABITRAM ABL1 ABLIM2 ABLIM3 ABRACL ABRAXAS1 ABRAXAS2 ABT1 ABTB2 AC002091.1 AC002128.1 AC002310.2 AC002310.4 AC002456.1 AC002470.1 AC004053.1 AC004223.2 AC004584.3 AC004637.1 AC004702.1
AC004771.4 AC004817.3 AC004832.4 AC004832.5 AC004917.1 AC004973.1 AC005154.4 AC005304.1 AC005332.1 AC005332.4 AC005342.1 AC005342.2 AC005381.1 AC005394.1 AC005486.1 AC005520.5 AC005523.1 AC005537.1 AC005540.1 AC005614.1 AC005632.3 AC005740.4 AC005759.1 AC005786.2 AC005828.3
AC005912.2 AC005920.1 AC005920.4 AC006026.3 AC006238.1 AC006449.6 AC006504.7 AC006581.1 AC006987.2 AC007014.1 AC007100.1 AC007336.2 AC007384.1 AC007389.5 AC007463.1 AC007570.1 AC007728.3 AC007731.3 AC007879.3 AC007881.2 AC007881.3 AC007938.1 AC007950.2 AC007998.4 AC008115.1
AC008154.2 AC008280.3 AC008403.3 AC008406.3 AC008434.1 AC008443.4 AC008539.1 AC008572.1 AC008592.2 AC008641.1 AC008667.4 AC008686.1 AC008734.2 AC008738.1 AC008738.2 AC008750.5 AC008760.2 AC008871.1 AC008875.1 AC008897.2 AC009041.3 AC009054.1 AC009063.1 AC009065.7 AC009086.2
AC009093.4 AC009108.2 AC009118.1 AC009118.2 AC009120.4 AC009120.5 AC009126.1 AC009133.4 AC009145.3 AC009163.7 AC009309.1 AC009495.3 AC009630.2 AC009720.1 AC009831.1 AC009950.1 AC009955.3 AC009961.1 AC010198.1 AC010205.1 AC010245.2 AC010271.2 AC010280.3 AC010319.3 AC010327.5
AC010333.3 AC010336.1 AC010504.1 AC010595.1 AC010654.1 AC010761.2 AC010883.1 AC010997.3 AC011445.2 AC011465.1 AC011466.1 AC011468.5 AC011498.1 AC011498.3 AC011511.3 AC011731.1 AC011747.2 AC011815.1 AC012065.1 AC012313.7 AC012313.9 AC012368.1 AC012508.2 AC012615.5 AC013394.1
AC013403.2 AC013549.3 AC013549.4 AC013565.3 AC013714.1 AC013726.1 AC015795.1 AC015802.4 AC015813.1 AC015819.2 AC015849.2 AC015871.4 AC015987.1 AC016027.1 AC016027.3 AC016405.2 AC016526.4 AC016687.2 AC016738.1 AC016751.2 AC016773.1 AC016831.1 AC016876.3 AC016999.1 AC017104.1
AC018521.4 AC018553.2 AC018638.6 AC018653.1 AC018653.3 AC018761.2 AC019254.1 AC019254.2 AC019349.1 AC020612.3 AC020659.2 AC020922.4 AC021016.3 AC021146.12 AC021483.1 AC021594.1 AC021594.2 AC021739.2 AC022098.4 AC022146.2 AC022148.2 AC022154.1 AC022182.1 AC022400.4 AC022447.5
AC022509.4 AC022784.3 AC022916.1 AC023347.1 AC023449.2 AC023481.1 AC023509.3 AC023790.2 AC023813.1 AC023906.3 AC024267.6 AC024451.4 AC024575.1 AC024909.1 AC025048.1 AC025154.1 AC025262.1 AC025271.3 AC025287.2 AC026191.1 AC026202.2 AC026471.1 AC026495.1 AC026803.2 AC026950.2
AC027031.2 AC027279.2 AC027288.1 AC027307.1 AC027644.3 AC027779.1 AC034102.6 AC040904.1 AC044802.2 AC044839.2 AC048341.2 AC051619.4 AC051619.8 AC053503.5 AC058791.1 AC063962.1 AC064805.1 AC064836.3 AC067751.1 AC067817.2 AC067838.1 AC067852.3 AC067930.1 AC068014.1 AC068057.1
AC068189.1 AC068205.2 AC068234.3 AC068473.5 AC068580.1 AC068724.1 AC068790.3 AC068792.1 AC068880.2 AC069185.1 AC069213.1 AC069503.3 AC073050.1 AC073263.2 AC073283.2 AC073288.1 AC073333.1 AC073389.1 AC073508.3 AC073655.1 AC073842.2 AC073964.1 AC074011.1 AC074032.1 AC074286.1
AC074327.1 AC078778.1 AC078846.1 AC078850.2 AC078929.1 AC078962.3 AC079148.1 AC079171.1 AC079305.1 AC079305.3 AC079385.2 AC079414.1 AC079600.3 AC079801.1 AC082651.4 AC083843.2 AC083880.1 AC084082.1 AC084125.1 AC084211.1 AC084346.1 AC084398.2 AC084864.1 AC084871.1 AC084879.2
AC087190.2 AC087190.3 AC087239.1 AC087289.2 AC087362.1 AC087388.1 AC087521.3 AC090115.1 AC090360.1 AC090409.1 AC090510.3 AC090559.2 AC090587.2 AC090589.2 AC090607.5 AC090617.1 AC090844.2 AC090912.1 AC090948.2 AC091078.2 AC091180.5 AC091212.1 AC091271.1 AC091564.6 AC091965.1
AC092068.1 AC092120.1 AC092295.1 AC092336.1 AC092431.1 AC092484.1 AC092567.1 AC092720.1 AC092839.2 AC092944.1 AC092953.2 AC093157.2 AC093249.2 AC093424.1 AC093503.1 AC093512.1 AC093591.2 AC093766.1 AC093904.1 AC095057.2 AC096920.1 AC096992.2 AC098479.1 AC098934.4 AC099329.1
AC099508.1 AC099518.6 AC099524.1 AC099811.5 AC100791.2 AC100793.4 AC100801.1 AC100830.2 AC100830.3 AC100847.1 AC103724.3 AC103876.1 AC103952.1 AC104071.1 AC104123.1 AC104187.1 AC104365.3 AC104393.1 AC104534.1 AC105137.2 AC105219.3 AC106028.2 AC106744.1 AC106820.4 AC106871.1
AC107294.1 AC108134.3 AC108863.2 AC109464.2 AC110285.6 AC110769.2 AC112219.2 AC112220.2 AC112721.2 AC112907.3 AC113331.1 AC114271.1 AC114489.1 AC114776.1 AC114956.1 AC114956.3 AC115618.1 AC116036.2 AC116348.3 AC116366.1 AC117394.2 AC117498.1 AC118553.1 AC118755.2 AC119396.1
AC120024.1 AC120498.9 AC122688.2 AC123595.2 AC123786.1 AC123912.2 AC124276.1 AC124283.1 AC125494.1 AC125494.3 AC125603.1 AC125603.3 AC125611.3 AC126696.1 AC127002.2 AC127024.2 AC127459.1 AC127496.5 AC127521.1 AC128709.1 AC131212.1 AC132872.3 AC133550.2 AC133550.3 AC134043.2
AC134349.1 AC134682.1 AC134772.1 AC135048.2 AC135048.3 AC135050.4 AC135050.5 AC135782.3 AC137590.2 AC138123.1 AC138932.5 AC139530.1 AC140658.2 AC140725.1 AC142472.1 AC145207.7 AC145285.3 AC145285.6 AC147067.1 AC147651.3 AC211476.2 AC231533.1 AC233309.1 AC233992.1 AC233992.3
AC242426.2 AC242426.3 AC242988.1 AC243547.2 AC243585.2 AC243960.1 AC243960.3 AC244035.2 AC244090.3 AC244453.2 AC245052.1 AC246787.2 AC254633.1 ACAA1 ACACB ACAD10 ACAD8 ACAD9 ACADM ACADSB ACADVL ACAP2 ACAP3 ACAT2 ACBD4
ACBD5 ACCS ACCSL ACD ACER3 ACHE ACIN1 ACKR1 ACKR2 ACKR5 ACLY ACO2 ACOT11 ACOT13 ACOT7 ACOT9 ACOX2 ACOX3 ACP1 ACP5 ACP6 ACRBP ACSF2 ACSF3 ACSL1
ACSL3 ACSL4 ACSL6 ACSL6-AS1 ACSM3 ACSM4 ACSS2 ACTB ACTG1 ACTG1P14 ACTL6A ACTMAP ACTN1 ACTN1-DT ACTN3 ACTN4 ACTR1A ACTR1B ACTR2 ACTR3 ACTR3C ACTR5 ACVR1 ACVR2B ACYP1
AD000671.3 ADA2 ADAD2-AS1 ADAM10 ADAM15 ADAM17 ADAM20 ADAM22 ADAM28 ADAM33 ADAM5 ADAM9 ADAMTS12 ADAMTS18 ADAMTS20 ADAMTS3 ADAMTS6 ADAMTS7P4 ADAMTSL4 ADAMTSL5 ADAP1 ADAR ADARB1 ADARB2 ADAT1
ADAT2 ADAT3 ADCK1 ADCK2 ADCK5 ADCY4 ADCY7 ADD1 ADD2 ADD3 ADGRB1 ADGRD1 ADGRE1 ADGRE2 ADGRE3 ADGRE5 ADGRF3 ADGRF4 ADGRG2 ADGRG4 ADGRG5 ADGRG7 ADGRL1 ADGRL1-AS1 ADHFE1
ADIPOR1 ADIPOR2 ADISSP ADNP ADORA2A ADPGK ADPRH ADPRS ADRA1D ADRB1 ADRM1 ADSL ADSS2 ADTRP AEN AF111167.1 AF129075.2 AF129408.1 AF230666.2 AF241728.1 AFF1 AFF3 AFF4 AFF4-DT AFG1L
AFG2A AFG2B AFG3L1P AFG3L2 AFMID AFTPH AGA AGAP2 AGAP3 AGAP4 AGAP6 AGBL2 AGBL3 AGBL5 AGBL5-AS1 AGFG1 AGFG2 AGK AGK-DT AGO1 AGO2 AGO3 AGPAT1 AGPAT5 AGPS-DT
AGTPBP1 AGXT AHCTF1 AHCY AHCYL1 AHCYL2 AHI1 AHI1-DT AHNAK AHSA1 AHSA2P AHSP AIDA AIF1 AIFM1 AIG1 AIM2 AIRIM AJUBA AK2 AK3 AK4 AK9 AKAP10 AKAP11
AKAP13 AKAP17A AKAP19 AKAP3 AKAP6 AKAP7 AKAP8 AKAP8L AKIRIN1 AKIRIN2 AKNA AKNAD1 AKR1B1 AKR1C1 AKR1D1 AKR7A2 AKT1 AKT1S1 AKT2 AL008635.1 AL008718.2 AL008729.2 AL020994.1 AL020996.1 AL020997.2
AL021578.1 AL021878.2 AL023284.4 AL023803.3 AL023806.1 AL031123.2 AL031432.3 AL031600.2 AL031665.2 AL033379.1 AL033528.2 AL034374.1 AL034428.1 AL034548.1 AL049552.1 AL050403.2 AL080276.2 AL109811.4 AL118558.3 AL121655.1 AL121845.4 AL121906.1 AL121929.2 AL121985.1 AL132711.1
AL132712.1 AL133215.3 AL133346.1 AL133372.2 AL133492.1 AL133520.1 AL133551.1 AL135818.1 AL135999.3 AL136141.1 AL136181.1 AL136301.1 AL136376.1 AL137024.1 AL137078.2 AL137802.2 AL137856.1 AL138762.1 AL138767.1 AL138767.2 AL138831.2 AL138899.1 AL138963.1 AL139023.1 AL139035.1
AL139099.4 AL139120.1 AL139240.1 AL139246.5 AL139384.2 AL139412.1 AL139424.1 AL157371.1 AL157762.1 AL157813.1 AL157831.2 AL157955.1 AL158071.4 AL158152.2 AL158832.1 AL158834.1 AL158835.2 AL158847.1 AL160006.1 AL160291.1 AL160313.1 AL161668.1 AL161668.2 AL161729.1 AL161729.2
AL161937.1 AL161938.1 AL162231.2 AL162258.2 AL162311.3 AL162390.1 AL353626.1 AL353708.1 AL353708.3 AL353771.1 AL353801.1 AL353801.3 AL354824.1 AL354919.2 AL355001.2 AL355073.1 AL355075.3 AL355303.1 AL355472.2 AL355870.1 AL356017.1 AL356414.1 AL356441.1 AL356488.2 AL356756.1
AL357033.3 AL357314.1 AL358472.4 AL358613.2 AL358790.1 AL358933.1 AL359081.1 AL359636.1 AL359711.2 AL360012.1 AL365295.1 AL365356.3 AL365436.2 AL391335.1 AL391863.2 AL392046.1 AL392086.1 AL442128.2 AL445307.1 AL445490.1 AL449266.1 AL450468.1 AL451085.1 AL512380.1 AL512506.1
AL512598.1 AL512604.3 AL583722.2 AL590385.1 AL590666.1 AL590714.1 AL590787.1 AL592071.1 AL592431.2 AL592494.2 AL596094.1 AL627171.1 AL645608.1 AL645608.2 AL645939.4 AL669970.2 AL691403.2 AL731533.1 AL731577.1 AL772155.1 AL807740.1 ALAD ALAS1 ALDH18A1 ALDH1A2
ALDH1L2 ALDH3A2 ALDH3B1 ALDH4A1 ALDH5A1 ALDH9A1 ALDOA ALG1 ALG10 ALG10B ALG11 ALG13 ALG14 ALG1L1P ALG1L2 ALG1L3P ALG1L5P ALG1L8P ALG5 ALG6 ALG8 ALG9 ALKBH2 ALKBH3 ALKBH3-AS1
ALKBH4 ALKBH5 ALKBH6 ALKBH7 ALKBH8 ALOX5AP ALPK3 ALYREF AMACR AMANZI AMBP AMBRA1 AMDHD1 AMER1 AMMECR1 AMN AMN1 AMN1-AS1 AMPD2 AMPD3 AMT AMZ2 AMZ2P1 ANAPC1 ANAPC10
ANAPC11 ANAPC13 ANAPC15 ANAPC16 ANAPC2 ANAPC4 ANAPC5 ANAPC7 ANG ANGEL1 ANGEL2 ANGPT4 ANGPTL2 ANGPTL6 ANK1 ANKAR ANKDD1B ANKFY1 ANKHD1 ANKHD1-DT ANKHD1-EIF4EBP3 ANKLE1 ANKMY2 ANKRA2 ANKRD10
ANKRD11 ANKRD11-AS2 ANKRD12 ANKRD13A ANKRD13B ANKRD13C ANKRD13C-DT ANKRD13D ANKRD17 ANKRD17-DT ANKRD18B ANKRD20A11P ANKRD20A5P ANKRD23 ANKRD24 ANKRD26 ANKRD27 ANKRD28 ANKRD31 ANKRD33B ANKRD34A ANKRD36 ANKRD39 ANKRD46 ANKRD54
ANKRD55-AS1 ANKS1B ANKS6 ANKZF1 ANLN ANO10 ANO2 ANO8 ANP32A ANP32E ANPEP ANTKMT ANTXR2 ANXA11 ANXA2 ANXA2R ANXA3 ANXA4 ANXA6 ANXA7 AOAH AOC3 AOC4P AOPEP AOX2P
AP000350.5 AP000474.1 AP000688.3 AP000692.2 AP000781.1 AP000786.1 AP000944.1 AP001046.1 AP001062.2 AP001107.2 AP001107.3 AP001107.5 AP001178.1 AP001189.5 AP001267.1 AP001267.2 AP001267.4 AP001269.4 AP001330.4 AP001363.2 AP001412.1 AP001437.1 AP001469.3 AP001505.1 AP001619.1
AP001893.3 AP002815.1 AP003119.1 AP003174.1 AP003419.2 AP003419.3 AP003472.2 AP003498.1 AP003501.1 AP003555.2 AP004609.3 AP005202.1 AP005264.1 AP005273.1 AP005329.3 AP005436.3 AP005899.1 AP006623.1 AP1B1 AP1M1 AP1S1 AP1S2 AP2A1 AP2A2 AP2B1
AP2M1 AP2S1 AP3B1 AP3D1 AP3M2 AP3S1 AP3S2 AP4B1 AP4E1 AP4M1 AP4S1 AP5M1 AP5S1 AP5Z1 APAF1 APBA2 APBA3 APBB1 APBB1IP APBB2 APBB3 APC APEH APEX1 APH1A
APH1B API5 APLF APLNR APMAP APOBEC3B APOBEC3C APOBEC3D APOBEC3F APOBEC3G APOBR APOC1 APOC2 APOD APOL1 APOL2 APOLD1 APOM APOOL APPBP2 APPL1 APRT APTR APTX AQP1
AQP10 AQP6 AQP7 AQP8 AQR ARAF ARAP1 ARAP2 ARAP2-AS1 ARAP3 AREL1 ARF1 ARF3 ARF4 ARF5 ARF6 ARFGAP1 ARFGAP2 ARFGAP3 ARFGEF1 ARFGEF1-DT ARFGEF2 ARFIP1 ARFIP2 ARFRP1
ARG1 ARHGAP1 ARHGAP11B-DT ARHGAP19 ARHGAP19-SLIT1 ARHGAP21 ARHGAP22 ARHGAP24 ARHGAP25 ARHGAP27 ARHGAP27P1-BPTFP1-KPNA2P3 ARHGAP28 ARHGAP30 ARHGAP31-AS1 ARHGAP32 ARHGAP33 ARHGAP4 ARHGAP40 ARHGAP45 ARHGDIA ARHGDIB ARHGEF1 ARHGEF15 ARHGEF17-AS1 ARHGEF18
ARHGEF19 ARHGEF19-AS1 ARHGEF2 ARHGEF2-AS2 ARHGEF25 ARHGEF37 ARHGEF39 ARHGEF6 ARHGEF7 ARID1A ARID1B ARID2 ARID3A ARID3B ARID3C ARID4A ARID5A ARIH1 ARIH2 ARK2N ARL11 ARL13B ARL15 ARL16 ARL2
ARL2-SNX15 ARL2BP ARL3 ARL4D ARL5A ARL5C ARL6IP1 ARL6IP5 ARL6IP6 ARL8B ARMC1 ARMC5 ARMC6 ARMC7 ARMC9 ARMH1 ARMH3 ARMH4 ARNT ARNT2 ARNT2-DT ARPC1A ARPC1B ARPC4 ARPC4-TTLL3
ARPC5 ARPC5L ARPP19 ARRB1 ARRB2 ARRDC1 ARRDC1-AS1 ARRDC2 ARRDC3 ARRDC3-AS1 ARRDC4 ARSA ARSD ARSG ART1 ART3 ART4 ARV1 ARVCF ASAH1 ASB1 ASB16-AS1 ASB2 ASB7 ASCC1
ASCC2 ASCC3 ASF1B ASGR2 ASH1L ASH2L ASIC1 ASIC4 ASL ASNS ASNSD1 ASPHD1 ASPNAT ASPSCR1 ASRGL1 ASTE1 ASXL1 ASXL2 ATAD1 ATAD2 ATAD2B ATAD3A ATAD3B ATAD5 ATAT1
ATE1 ATF1 ATF2 ATF3 ATF4 ATF6 ATF6-DT ATF6B ATF7 ATF7-NPFF ATF7IP ATG10 ATG101 ATG12 ATG13 ATG16L2 ATG2A ATG3 ATG4A ATG4C ATG4D ATG5 ATG7 ATG9A ATG9B
ATL2 ATL3 ATM ATMIN ATN1 ATOH8 ATOSA ATOSB ATOX1 ATP10A ATP11A ATP11B ATP13A2 ATP13A3 ATP13A4 ATP1A1 ATP1A1-AS1 ATP1B1 ATP1B2 ATP23 ATP2A1 ATP2A2 ATP2A3 ATP2B1 ATP2B1-AS1
ATP2B4 ATP2C1 ATP2C2 ATP5F1A ATP5F1B ATP5F1C ATP5F1D ATP5F1E ATP5IF1 ATP5MC1 ATP5MC2 ATP5MC3 ATP5ME ATP5MG ATP5MJ ATP5MK ATP5PB ATP5PD ATP5PF ATP5PO ATP6AP1 ATP6AP1-DT ATP6AP2 ATP6V0A1 ATP6V0A2
ATP6V0B ATP6V0C ATP6V0CP3 ATP6V0D1 ATP6V0D1-DT ATP6V0E1 ATP6V0E2 ATP6V0E2-AS1 ATP6V1A ATP6V1B2 ATP6V1C1 ATP6V1D ATP6V1F ATP6V1FP1 ATP6V1G2 ATP6V1G2-DDX39B ATP6V1H ATP7B ATP8A1 ATP8A2 ATP8B1-AS1 ATP8B2 ATP8B3 ATP8B4 ATP9B
ATPAF1 ATPAF2 ATPSCKMT ATR ATXN10 ATXN2 ATXN2L ATXN3 ATXN7 ATXN7L1 AUH AUNIP AUP1 AURKA AURKAIP1 AVIL AVL9 AVP AVPI1 AXIN2 AXL AZGP1P2 AZI2 AZIN1 AZU1
B2M B3GALNT2 B3GALT6 B3GLCT B3GNT2 B3GNT8 B4GALNT1 B4GALT4 B9D1 B9D2 BAALC BABAM1 BACC1 BACH2 BAG3 BAG6 BAHCC1 BAHD1 BAIAP2 BAIAP3 BAK1 BANF1 BANF2 BANK1 BANP
BAP1 BARD1 BARHL1 BATF BAZ1A-AS1 BAZ2A BBC3 BBOF1 BBS1 BBS10 BBS2 BBS4 BBS9 BBX BCAN-AS2 BCAP31 BCAR3 BCAS2 BCAS3 BCAT1 BCAT2 BCCIP BCDIN3D BCDIN3D-AS1 BCKDHA
BCKDHB BCKDK BCL11A BCL2 BCL2A1 BCL2L1 BCL2L12 BCL2L13 BCL2L2 BCL2L2-PABPN1 BCL6 BCL7B BCL9 BCL9L BCLAF1 BCLAF3 BCOR BCORL1 BCS1L BCYRN1 BDH1 BDNF-AS BDP1 BECN1 BEST3
BET1 BET1L BFSP2-AS1 BHLHE40 BHLHE40-AS1 BICD1 BICD1-AS1 BICD2 BICRA BICRA-AS2 BICRAL BIN1 BIN2 BIRC2 BIRC3 BIRC5 BIRC6 BISPR BIVM BKGD BLACE BLCAP BLM BLMH BLNK
BLOC1S1 BLOC1S3 BLOC1S4 BLOC1S5 BLOC1S5-TXNDC5 BLOC1S6 BLTP2 BLVRB BLZF1 BMAL1 BMF BMI1 BMP1 BMP2 BMP2K BMP2K-DT BMPR2 BMS1 BMS1P22 BMS1P4 BMS1P4-AGAP5 BMX BNC2 BNIP1 BNIP2
BNIP3 BOD1 BOD1L1 BOLA1 BOP1 BORA BORCS5 BORCS8 BPGM BPI BPIFB4 BPNT1 BPTF BRAF BRAP BRAT1 BRCA1 BRCA2 BRCC3 BRD2 BRD3 BRD3OS BRD8 BRF1 BRF2
BRI3BP BRICD5 BRINP3 BRINP3-DT BRIX1 BRK1 BRME1 BRMS1 BROX BRPF1 BRPF3 BRSK1 BRWD1 BRWD3 BSCL2 BSDC1 BSG BSN BSN-DT BST2 BTAF1 BTBD1 BTBD10 BTBD19 BTBD8
BTD BTF3L4 BTG1 BTG3 BTK BTN1A1 BTNL12P BTNL8 BTRC BUB1 BUB3 BUD13 BUD13-DT BUD23 BUD31 BX284668.6 BX323046.1 BYSL BZW1 BZW2 C10orf105 C10orf143 C10orf88 C10orf95-AS1 C11orf21
C11orf24 C11orf58 C11orf68 C11orf71 C11orf98 C11orf98P3 C12orf43 C12orf60 C12orf76 C14orf119 C14orf93 C15orf40 C15orf62 C16orf46 C16orf54 C16orf86 C16orf95 C17orf100 C17orf67 C17orf75 C18orf54 C19orf25 C19orf38 C19orf44 C19orf47
C19orf48P C19orf53 C19orf73 C19orf81 C1D C1GALT1 C1GALT1C1 C1orf105 C1orf122 C1orf159 C1orf210 C1orf216 C1orf35 C1orf54 C1orf74 C1QBP C1QL1 C1QTNF1-AS1 C1QTNF2 C1QTNF6 C1RL C1RL-AS1 C2 C20orf141 C20orf203
C20orf204 C20orf96 C21orf58 C21orf91 C22orf46P C2CD2L C2CD3 C2CD5 C2orf42 C2orf68 C2orf69 C2orf76 C2orf92 C3AR1 C3orf18 C3orf62 C3orf86P C4orf33 C4orf36 C4orf46 C5AR2 C5orf22 C5orf24 C5orf34 C6orf120
C6orf136 C6orf47 C6orf62 C6orf89 C7 C7orf25 C8G C8orf44 C8orf74 C8orf76 C8orf82 C9 C9orf163 C9orf40 C9orf43 C9orf72 C9orf78 C9orf85 CA1 CA11 CA12 CA13 CA14 CA2 CA5BP1
CA8 CAAP1 CAB39 CAB39L CABIN1 CABLES1 CABLES2 CABP5 CACNA1A CACNA1D CACNA2D4 CACNB1 CACNB3 CACTIN CACUL1 CACYBP CAD CAGE1 CALCOCO1 CALCOCO2 CALHM6 CALM1 CALM2 CALM3 CALML4
CALR CALR3 CALU CAMK1 CAMK1D CAMK2D CAMKK1 CAMKMT CAMLG CAMP CAMSAP1 CAMSAP2 CAMTA1 CAND1 CAND2 CANX CAP1 CAPG CAPN1 CAPN1-AS1 CAPN10 CAPN3 CAPN5 CAPN7 CAPNS1
CAPRIN1 CAPRIN2 CAPS2 CAPZA1 CAPZA2 CARD14 CARD19 CARD8 CARF CARHSP1 CARHSP1-DT CARM1 CARNMT1 CARS1 CARS2 CASC11 CASC3 CASK CASP2 CASP3 CASP7 CASP8 CASP8AP2 CASP9 CASS4
CAST CASTOR1 CAT CATIP-AS1 CATSPER1 CATSPER2P1 CATSPERD CATSPERG CATSPERQ CAV1 CAV2-DT CBFA2T2 CBFA2T3 CBFB CBLB CBLL1 CBR3-AS1 CBR4 CBX1 CBX2 CBX3 CBX3P2 CBX4 CBX5 CBX6
CBX8 CBY1 CC2D1A CC2D2A CC2D2B CCAR1 CCAR2 CCDC102B CCDC117 CCDC12 CCDC121 CCDC124 CCDC125 CCDC126 CCDC127 CCDC13 CCDC134 CCDC136 CCDC137P1 CCDC138 CCDC14 CCDC142 CCDC146 CCDC149 CCDC15
CCDC150 CCDC157 CCDC159 CCDC162P CCDC163 CCDC167 CCDC169 CCDC169-SOHLH2 CCDC171 CCDC174 CCDC18 CCDC183 CCDC191 CCDC196 CCDC22 CCDC27 CCDC32 CCDC33 CCDC33-AS1 CCDC38 CCDC47 CCDC50 CCDC51 CCDC57 CCDC59
CCDC6 CCDC61 CCDC66 CCDC69 CCDC7 CCDC71L CCDC77 CCDC85C CCDC86 CCDC87 CCDC88A CCDC88B CCDC88C CCDC88C-DT CCDC9 CCDC90B CCDC91 CCDC92 CCDC92B CCDC93 CCDC9B CCER2 CCHCR1 CCIN CCL28
CCL3 CCL3L3 CCL4 CCL4L2 CCL5 CCM2 CCN3 CCNA2 CCNB1 CCNB1IP1 CCNB2 CCNB3 CCND2 CCND3 CCNDBP1 CCNE2 CCNH CCNI CCNJ CCNJL CCNK CCNL1 CCNL2 CCNP CCNQ
CCNT1 CCNT2 CCNYL1 CCP110 CCPG1 CCR2 CCR4 CCR5AS CCR7 CCRL2 CCS CCSAP CCSER2 CCT3 CCT5 CCT6A CCT6B CCT6P1 CCT6P3 CCT7 CCT8 CCZ1P1 CD14 CD151 CD163
CD163L1 CD164 CD19 CD200R1 CD207 CD22 CD226 CD244 CD27-AS1 CD274 CD2AP CD2BP2 CD300C CD300LB CD300LF CD33 CD34 CD36 CD3D CD3E CD46 CD47 CD53 CD55 CD58
CD59 CD63 CD63-AS1 CD68 CD70 CD72 CD81 CD82 CD8A CD9 CD93 CDADC1 CDC123 CDC14A CDC16 CDC20 CDC20-DT CDC25C CDC27 CDC34 CDC40 CDC42 CDC42BPA CDC42EP3 CDC42EP4
CDC42SE1 CDC42SE2 CDC45 CDC50A CDC5L CDC6 CDC73 CDCA2 CDCA3 CDCA7 CDCA7L CDCA8 CDH13 CDH13-AS2 CDH17 CDH22 CDH24 CDH8 CDHR1 CDHR2 CDHR3 CDIP1 CDIPT CDIPTOSP CDK1
CDK11A CDK11B CDK12 CDK13 CDK14 CDK16 CDK18 CDK19 CDK2 CDK2AP1 CDK4 CDK5 CDK5RAP1 CDK5RAP2 CDK5RAP3 CDK6 CDK9 CDKL1 CDKL3 CDKL5 CDKN1B CDKN2A CDKN2AIP CDKN2B CDKN2C
CDKN2D CDKN3 CDNF CDO1 CDON CDR2 CDR2-DT CDS2 CDT1 CDV3 CDYL CDYL-AS1 CEACAM1 CEACAM21 CEACAM4 CEBPA CEBPA-DT CEBPB-AS1 CEBPG CECR2 CELA2A CELA3B CELF1 CELF2 CELF2-AS2
CELF3 CEMIP CEMP1 CENPA CENPBD1P CENPC CENPE CENPF CENPH CENPI CENPK CENPL CENPM CENPN CENPP CENPQ CENPS CENPS-CORT CENPT CENPU CENPW CEP104 CEP120 CEP128 CEP131
CEP135 CEP152 CEP164 CEP170 CEP20 CEP250 CEP290 CEP295 CEP350 CEP41 CEP43 CEP57 CEP57L1 CEP63 CEP68 CEP72 CEP83 CEP83-DT CEP85 CEP89 CEP95 CEP97 CEPT1 CERS6 CES1
CES5A CETN2 CFAP119 CFAP157 CFAP161 CFAP184 CFAP184-OT1 CFAP20 CFAP210 CFAP251 CFAP263 CFAP298 CFAP299 CFAP36 CFAP410 CFAP418 CFAP44 CFAP54 CFAP57 CFAP61 CFAP68 CFAP74 CFAP77 CFAP92 CFAP96
CFAP97 CFAP97D1 CFAP99 CFD CFDP1 CFL1 CFL1P1 CFL1P8 CFLAR CFLAR-AS1 CFP CGAS CGB7 CGGBP1 CGRRF1 CHAC2 CHAF1A CHAMP1 CHCHD1 CHCHD2 CHCHD2P1 CHCHD3 CHCHD4 CHCHD6 CHCHD7
CHCT1 CHD1 CHD1L CHD2 CHD4 CHD6 CHD8 CHD9 CHEK2 CHI3L1 CHI3L2 CHIC2 CHILL1 CHKA CHL1 CHLSN CHM CHMP1B CHMP2A CHMP2B CHMP3 CHMP4A CHMP4B CHMP7 CHORDC1
CHP1 CHPF CHPF2 CHPT1 CHRAC1 CHRNA3 CHRNA5 CHRNA6 CHRNB1 CHRNB4 CHROMR CHST1 CHST11 CHSY1 CHTF18 CHTOP CHUK CIAO1 CIAO2A CIAO3 CIAPIN1 CIB1 CIC CIDEB CIDECP1
CILP CIMAP1B CIMIP4 CIP2A CIPC CIRBP CIROZ CISD1 CISH CITED1 CITED2 CKAP2 CKAP2-DT CKAP5 CKLF CKLF-CMTM1 CKMT2-AS1 CKS1B CKS2 CLASP1 CLASP2 CLBA1 CLCA1 CLCC1 CLCF1
CLCN1 CLCN2 CLCN3 CLCN5 CLCN6 CLDN14-AS1 CLDN4 CLDND1 CLDND2 CLEC10A CLEC11A CLEC16A CLEC18B CLEC2D CLEC4OP CLIC1 CLIC2 CLIC3 CLIC4 CLIP1 CLIP4 CLK1 CLK2 CLK3 CLK4
CLMP CLN3 CLN5 CLN6 CLN8 CLN8-AS1 CLNS1A CLOCK CLP1 CLPB CLPP CLPS CLPTM1 CLPTM1L CLPX CLSPN CLSTN1 CLSTN3 CLTA CLTB CLTC CLTCL1 CLU CLUH CLYBL
CMBL CMC1 CMC2 CMPK2 CMTR1 CMTR2 CNBD2 CNBP CNDP2 CNGA3 CNGA4 CNGB1 CNIH1 CNIH2 CNIH3 CNIH4 CNN2 CNNM2 CNNM4 CNOT1 CNOT10 CNOT11 CNOT12 CNOT2 CNOT3
CNOT4 CNOT6 CNOT7 CNOT8 CNOT9 CNP CNPPD1 CNPY2 CNPY4 CNR2 CNST CNTN2 CNTRL CNTROB COA1 COA4 COA6 COA6-AS1 COASY COCH-AS1 COG2 COG8 COIL COL13A1 COL15A1
COL16A1 COL3A1 COL4A2 COL6A4P1 COL6A5 COL7A1 COL9A2 COLGALT1 COMMD10 COMMD3 COMMD3-BMI1 COMMD4 COMMD5 COMMD6 COMT COMTD1 COP1 COPA COPB1 COPB2 COPB2-DT COPE COPS2 COPS3 COPS4
COPS5 COPS6 COPS7A COPS7B COPS8 COPS8-DT COPZ1 COQ10B COQ2 COQ4 COQ5 COQ7 COQ7-DT COQ8B COQ9 CORO1A CORO1B CORO1C CORO2B CORO7 COX11 COX14 COX15 COX16 COX17
COX18 COX4I1 COX5A COX5B COX6A1 COX6B1 COX6C COX6CP14 COX6CP5 COX7A2 COX7A2L COX7B COX7C COX8A COXFA4 COXFA4L3 CP CPA3 CPA6 CPAP CPB1 CPB2-AS1 CPD CPEB1 CPEB1-AS1
CPEB3 CPEB4 CPED1 CPLX1 CPNE2 CPOX CPQ CPS1 CPSF1 CPSF2 CPSF3 CPSF4 CPSF7 CPT1A CPT1B CPT1C CPT2 CPVL CPXM1 CPZ CR559946.1 CRACD CRADD CRAMP1 CRAT
CRB1 CRBN CREB1 CREB3 CREB3L2 CREBL2 CREBRF CREBZF CREG1 CRELD1 CREM CRIP1 CRIPT CRIPTO CRK CRLF1 CRLF3 CRLS1 CRMP1 CRNKL1 CROCC CROCCP2 CROT CRPPA CRPPA-AS1
CRTAP CRTC1 CRTC2 CRTC3 CRTC3-AS1 CRY2 CRYAB CRYBB2P1 CRYGN CRYL1 CRYM CRYZ CRYZL1 CS CSAD CSDE1 CSE1L CSF1 CSF1R CSF2RA CSF3R CSGALNACT1 CSGALNACT2 CSGALNACT2-DT CSH2
CSHL1 CSK CSKMT CSMD1 CSMD3 CSNK1A1 CSNK1G1 CSNK1G2 CSNK2A1 CSNK2B CSPP1 CSRNP1 CSRNP2 CSRP1 CST3 CST7 CSTA CSTB CSTF1 CSTF2 CT69 CTBP1-AS CTBP2 CTCFL CTDNEP1
CTDP1 CTDP1-DT CTDSP1 CTDSP2 CTDSPL2 CTF1 CTH CTNNA1 CTNNA2 CTNNB1 CTNNBIP1 CTNND1 CTNS CTPS1 CTPS2 CTR9 CTRB1 CTSB CTSC CTSD CTSE CTSF CTSG CTSH CTSL
CTSZ CTTN CTTNBP2 CTU1 CTU2 CU104787.1 CUEDC1 CUEDC2 CUL1 CUL2 CUL3 CUL4A CUL7 CUL9 CUTA CUTALP CUTC CUX1 CWC15 CWC25 CWC27 CWF19L1 CWF19L2 CXCL6 CXCL8
CXCR2 CXCR3 CXCR4 CXorf38 CXXC1 CXXC5 CYB561 CYB561A3 CYB561D2 CYB5A CYB5B CYB5D1 CYB5D2 CYB5R3 CYB5R4 CYB5R5 CYBC1 CYBRD1 CYCS CYGB CYLD CYP17A1 CYP1A1 CYP1B1 CYP1B1-AS1
CYP20A1 CYP24A1 CYP26A1 CYP2A6 CYP2E1 CYP2R1 CYP2S1 CYP2U1-AS1 CYP2W1 CYP4F26P CYP4F3 CYP4V2 CYP51A1 CYP51A1-AS1 CYREN CYRIB CYSRT1 CYSTM1 CYTH2 CYTH4 CYTL1 CYTOR D2HGDH DAAM1 DAB1
DAB2 DAB2IP DACH1 DACT3 DACT3-AS1 DAD1 DAG1 DAGLA DAGLB DALRD3 DANCR DAND5 DAP DAP3 DAPK1 DAPK3 DARS1-AS1 DARS2 DAW1 DAXX DAZAP1 DAZAP2 DBF4 DBF4P2 DBI
DBIL5P DBN1 DBNDD1 DBNL DBP DBR1 DBT DCAF1 DCAF11 DCAF12 DCAF13 DCAF15 DCAF16 DCAF17 DCAF5 DCAF6 DCAF7 DCAKD DCANP1 DCBLD2 DCLK2 DCLRE1B DCLRE1C DCP1A DCP1B
DCPH1 DCSTAMP DCTN2 DCTN4 DCTN5 DCTPP1 DCUN1D2 DCUN1D3 DCUN1D4 DCXR DCXR-DT DDA1 DDAH2 DDB1 DDHD1 DDHD1-DT DDHD2 DDI2 DDIAS DDIT3 DDIT4 DDN DDR1 DDX1 DDX10
DDX11 DDX11-AS1 DDX17 DDX18 DDX19A DDX19A-DT DDX19B DDX23 DDX24 DDX25 DDX27 DDX28 DDX39A DDX39B DDX39B-AS1 DDX42 DDX46 DDX49 DDX5 DDX51 DDX54 DDX55 DDX59 DDX6 DEAF1
DECR1 DEDD DEDD2 DEF6 DEF8 DELE1 DENND10 DENND1B DENND2A DENND2B DENND2D DENND3 DENND3-AS1 DENND4A DENND4B DENND4C DENND5A DENND6B DENR DEPDC1B DEPDC4 DEPDC5 DEPP1 DEPTOR DERL3
DES DESI1 DESI2 DET1 DEXI DFFA DFFB DGAT1 DGAT2 DGAT2-DT DGCR10 DGCR8 DGKA DGKD DGKE DGKG DGKZ DGLUCY DGUOK DGUOK-AS1 DHCR7 DHCR7-DT DHDDS DHFR DHODH
DHPS DHRS1 DHRS11 DHRS12 DHRS3 DHRS4-AS1 DHRS4L1 DHRS4L2 DHRS7B DHRS9 DHTKD1 DHX15 DHX16 DHX30 DHX33 DHX34 DHX35 DHX38 DHX8 DIABLO DIAPH1 DIAPH3 DICER1 DICER1-AS1 DIDO1
DIO1 DIP2A DIP2A-IT1 DIS3 DIS3L DIS3L-AS1 DIS3L2 DISC1 DISP2 DISP3 DIXDC1 DKC1 DKKL1 DLC1 DLD DLEC1 DLEU2 DLG2 DLG4 DLGAP1-AS6 DLGAP4 DLGAP5 DLL1 DLST DLX1
DLX2 DLX2-DT DLX3 DLX4 DMAC2 DMAC2L DMAP1 DMBX1 DMD DMKN DMTF1 DMTF1-AS1 DMWD DMXL1 DMXL2 DNA2 DNAAF19 DNAAF3 DNAAF5 DNAAF9 DNAH12 DNAH14 DNAH7 DNAI1 DNAI4
DNAJA1 DNAJA3 DNAJA4 DNAJB1 DNAJB11 DNAJB12 DNAJB2 DNAJB4 DNAJB5 DNAJB5-DT DNAJB8 DNAJC1 DNAJC10 DNAJC14 DNAJC16 DNAJC17 DNAJC18 DNAJC2 DNAJC21 DNAJC27 DNAJC27-AS1 DNAJC28 DNAJC3 DNAJC3-DT DNAJC30
DNAJC4 DNAJC5 DNAJC5B DNAJC7 DNAJC8 DNAJC9 DNAJC9-AS1 DNALI1 DNASE1 DNASE1L1 DNASE2 DNHD1 DNM1 DNM1L DNM2 DNMT1 DNMT3A DNPEP DNPH1 DNTTIP1 DNTTIP2 DOC2A DOCK11 DOCK2 DOCK4
DOCK8 DOCK9 DOHH DOK1 DOK2 DOK3 DOK4 DOLK DOLPP1 DOP1B DOT1L DPCD DPEP2 DPF1 DPF2 DPF3 DPH2 DPH3 DPH6 DPH7 DPM1 DPM3 DPP3 DPP7 DPP8
DPP9 DPPA3P8 DPY19L1 DPY19L2 DPY19L2P3 DPY19L4 DPYD DPYS DPYSL2 DR1 DRAM1 DRAM2 DRAP1 DRC10 DRC11 DRC2 DRC3 DRC4 DRC5 DRC7 DRC9 DRG1 DRG2 DROSHA DSCC1
DSCR9 DSE DSTYK DTD1 DTD2 DTL DTWD1 DTWD2 DUBR DUS2 DUS3L DUSP10 DUSP11 DUSP14 DUSP18 DUSP21 DUSP22 DUSP23 DUSP28 DUSP29 DUSP3 DUSP5 DUSP6 DUSP7 DUT
DUT-AS1 DUX4 DVL2 DXO DYM DYNC1H1 DYNC1I2 DYNC2H1 DYNC2I1 DYNC2LI1 DYNLL1 DYNLRB2 DYNLT2B DYNLT4 DYRK1A DYSF DZANK1 DZIP3 E2F1 E2F2 E2F3 E2F4 E2F6 E2F7 E2F8
EAF1 EAF2 EARS2 EBAG9 EBF2 EBLN3P EBNA1BP2 EBP ECD ECE1 ECH1 ECHDC1 ECHDC2 ECI1 ECI2 ECPAS EDC4 EDEM1 EDEM2 EDEM3 EDF1 EDN1 EDNRA EDRF1 EDRF1-DT
EEA1 EED EEF1A1 EEF1A1P23 EEF1A2 EEF1AKMT1 EEF1AKMT2 EEF1AKMT3 EEF1D EEF1G EEF2 EEIG1 EEPD1 EFCAB10 EFCAB11 EFCAB13 EFCAB14 EFCAB14-AS1 EFCAB7 EFEMP2 EFHB EFHC1 EFHD1 EFHD2 EFL1
EFNA1 EFNA4 EFNA4-EFNA3 EFTUD2 EGFL7 EGLN1 EGLN2 EGOT EGR1 EGR2 EHBP1 EHBP1L1 EHD1 EHMT1 EI24 EID1 EID2 EID2B EIF1 EIF1AD EIF1AX EIF1B EIF2A EIF2AK1 EIF2AK3
EIF2AK3-DT EIF2AK4 EIF2B1 EIF2B2 EIF2B3 EIF2B4 EIF2B5 EIF2D EIF2S1 EIF2S2 EIF3B EIF3D EIF3E EIF3H EIF3J EIF3J-DT EIF3K EIF4A1 EIF4A2 EIF4A3 EIF4B EIF4E EIF4E2 EIF4EBP3 EIF4ENIF1
EIF4G1 EIF4G2 EIF4H EIF5 EIF5A EIF5A2 EIF5B EIPR1 ELAC1 ELANE ELAPOR1 ELAVL1 ELF1 ELF2 ELFN1-AS1 ELK1 ELL ELL2 ELL3 ELMO1 ELMO2 ELMOD3 ELN ELOA-AS1 ELOC
ELOF1 ELOVL1 ELOVL3 ELOVL5 ELP1 ELP2 ELP3 ELP4 ELP5 ELP6 EMC1 EMC1-AS1 EMC2 EMC3 EMC6 EMC7 EMC8 EMC9 EMG1 EMG1-1 EMILIN1 EML1 EML2 EML6 EMP3
EMSY EMSY-DT ENC1 ENDOG ENKD1 ENKUR ENO1 ENO3 ENOSF1 ENOX2 ENPP3 ENSA ENSG00000004866 ENSG00000064489 ENSG00000100101 ENSG00000105793 ENSG00000105889 ENSG00000111671 ENSG00000111780 ENSG00000115239 ENSG00000119812 ENSG00000120709 ENSG00000124224 ENSG00000124593 ENSG00000130703
ENSG00000133808 ENSG00000133961 ENSG00000136315 ENSG00000139323 ENSG00000140650 ENSG00000141979 ENSG00000142539 ENSG00000144455 ENSG00000144785 ENSG00000145979 ENSG00000148362 ENSG00000149557 ENSG00000150526 ENSG00000151067 ENSG00000156273 ENSG00000157306 ENSG00000158169 ENSG00000159216 ENSG00000159239 ENSG00000159712 ENSG00000163156 ENSG00000164053 ENSG00000166272 ENSG00000167774 ENSG00000167807
